Organism: Homo sapiens
Source: Enrichr library Rummagene kinases
Set type: gene sets mined from supplementary tables of open-access papers
Resource: https://rummagene.com/

Genes (237):
AADAC, ABCA1, ABCA7, ACP6, ACTB, ADAM28, ADAMTS14, ADGRB3, ADGRE2, ADGRE5, ADGRF4, ADK, ADRA1A, AHR, ALCAM, AMPH, ANK3, AP5Z1, APOBEC2, APOE, ARL4A, ARMC3, ARMC7, ATP5PD, ATP8B3,
AUH, AUTS2, AVL9, BAMBI, BBS9, BBX, BHLHE40, BICC1, BMP5, BMS1, BSPRY, CBX3, CCDC6, CCL25, CCN1, CCNY, CD200R1, CD200R1L, CD2AP, CD33, CDK1, CELF2, CHRNA2, CHST2, CISD1,
CLU, CNN2, CREB5, CRX, CSGALNACT1, CYTH3, DAPK1, DDAH1, DDR2, DHDH, DLC1, DLL3, DNAH11, DNAH17, DNTT, ECH1, ECHDC3, EGFR, ELAVL1, ELL, ELMO1, ELOVL4, ENGASE, ENPP7, EPHX2,
ESCO2, ETFB, FAM20C, FERD3L, FKBP8, FKBP9, FMO1, FPR1, FSCN1, GADD45G, GALNT17, GBP1, GBP2, GBP3, GBP5, GJA5, GLI3, GPR141, GPR87, GRM3, GUCA1B, HDAC9, HGF, HID1, HIP1,
HMGN3, HNRNPA2B1, HTR1B, ICA1, IGSF11, INTS10, IPMK, IRAK1BP1, ISYNA1, KBTBD2, KIAA1217, KLK12, LIPM, LMO4, LMX1A, LPAR1, LRRC25, LRRC8D, LSM5, MAFK, MAGI2, MARCHF2, MAT1A, MBNL1, MME,
MRPL58, MRPL9, NEGR1, NFE2L3, NFYA, NME8, NODAL, NPSR1, NPVF, NRP1, NUDT1, NUF2, OPN5, OTUD7B, P2RY1, P2RY12, P2RY14, PAK4, PALM2AKAP2, PBK, PCDH15, PDE1C, PHF2, PHIP, PIP4K2A,
PIP5K1C, PKN2, PLA2G4A, POLR1F, POLR2E, PRIM2, PRKD2, PTCH1, PTEN, PTK2B, PTPN12, PTPRS, RAB7A, RAC1, RADIL, RAPGEF5, RASEF, RAVER1, REEP6, RET, RGS16, RGS4, RGS5, RIMS1, RNASEL,
RNF216, RPN1, RXRG, RYR1, SCARA3, SDK1, SDK2, SEC16B, SEMA4D, SFMBT2, SFTPD, SGCZ, SH3BGRL2, SIGLEC6, SLC16A5, SLC31A1, SLC31A2, SLC7A10, SLC9A9, SNX13, SNX7, SNX8, SPAG6, SPRR2A, SPRR2B,
SPRR2D, SPRR2E, SPRR2F, SPRR2G, SSBP4, ST6GALNAC3, STC1, STMN4, SUCNR1, SULT2A1, SYK, TBC1D2, TBCD, TLE1, TLE4, TLL2, TMEM259, TNFRSF21, TNFSF18, TREM2, TREML2, TYK2, UAP1, UBE2D1, UNC5CL,
USP33, USP6NL, VAV3, WAC, WARS2, WDR47, WHRN, ZIC4, ZNF426, ZNF488, ZRANB2, ZWINT

Set: PMC4028079-12864 2013 7037 MOESM2 ESM.xlsx-GWAS-GWE-GWL analysis-GWAS-GWL MASTL
Study: PMC4028079
